microRNA set: focal adhesion assembly (GO:0048041)
Species: Rattus norvegicus
Database: miEAA, GO Annotations indirect mature

microRNAs (4):
rno-miR-15b-5p, rno-miR-34a-5p, rno-miR-16-5p, rno-miR-1-3p
